EGF
Homo sapiens, INOH, ConsensusPathDB

Genes (28):
RAF1, MAPK1, MAP3K1, MAP2K2, JUN, SOS2, EGF, YWHAB, YWHAZ, YWHAG, SHC2, MAP2K1, GRB2, SHC1, MAPK3, SOS1, HRAS, KRAS, YWHAE, YWHAH, YWHAQ, EGFR, MAPK8, SFN, SHC3,
MAP2K4, ELK1, NRAS
